Gene list: exit from mitosis (GO:0010458)
Species: Drosophila melanogaster
Database: FlyEnrichr library GO Biological Process GeneRIF Predicted zscore
Set type: genes predicted for the term from their co-expression with genes already linked to it

Genes (21):
Marcal1, Set8, mod(mdg4), CoRest, Sas-4, asp, CycE, rig, Klp67A, Mcm2, Acf, Blm, Cdk2, Cenp-C, dup, nito, dx, Pcl, mu2, ADD1, elg1
